Organism: Mus musculus
Source: miEAA, GO Annotations indirect mature

microRNAs (34):
- mmu-miR-105
- mmu-miR-126a-3p
- mmu-miR-129-5p
- mmu-miR-139-5p
- mmu-miR-145a-5p
- mmu-miR-15a-5p
- mmu-miR-1894-5p
- mmu-miR-1896
- mmu-miR-1938
- mmu-miR-1941-5p
- mmu-miR-19b-3p
- mmu-miR-207
- mmu-miR-223-3p
- mmu-miR-291a-3p
- mmu-miR-294-3p
- mmu-miR-295-3p
- mmu-miR-29a-3p
- mmu-miR-301b-3p
- mmu-miR-302a-3p
- mmu-miR-302b-3p
- mmu-miR-302d-3p
- mmu-miR-3090-3p
- mmu-miR-3110-5p
- mmu-miR-329-3p
- mmu-miR-343
- mmu-miR-345-3p
- mmu-miR-362-3p
- mmu-miR-466q
- mmu-miR-467b-5p
- mmu-miR-5125
- mmu-miR-546
- mmu-miR-712-5p
- mmu-miR-758-3p
- mmu-miR-7b-5p

microRNA set: cellular response to fatty acid (GO:0071398)
